dorsal accessory optic nucleus
Danio rerio, Alliance of Genome Resources curated wild-type expression

Diencephalic nucleus that is part of the central pretectum and is ventral to the magnocellular superficial pretectal nucleus and the caudal pretectal nucleus. From Neuroanatomy of the Zebrafish Brain.

Identifier: ZFA:0000194
Synonyms: nucleus opticus accessorius dorsalis
Parent terms: is a diencephalic nucleus; part of central pretectum
Aspect: zebrafish anatomy

Genes expressed here (1):
- kiss1ra (KISS1 receptor a): (Adult, immunohistochemistry) PMID:31471710
